Organism: Schizosaccharomyces pombe
Source: PomBase single-locus phenotype annotations

Genes whose perturbation gives this phenotype (1):
- tea2 (kinesin family plus-end directed microtubule motor Tea2): tea2delta (deletion, microscopy) PMID:11018050

Phenotype: short astral microtubules
A physical cellular phenotype observed in the vegetative growth phase of the life cycle in which cells form astral microtubules that are shorter than normal.
Identifier: FYPO:0005809
Synonyms: short astral microtubules during vegetative growth; short cytoplasmic astral microtubules
Parent terms: is a short cytoplasmic microtubules
